# RPMI-6666

Organism: Homo sapiens
Source: Harmonizome dataset Sanger Dependency Map Cancer Cell Line Proteomics
Set type: cell line
Association: gene-cell line associations by differential expression of genes across cell lines
Measurement: protein expression by mass spectrometry

cell line derived from Non-Cancerous Normal (Cell Model Passports, SIDM00813)

Higher abundance (100):
- SERPINA10 (serpin family A member 10)
- SHROOM3 (shroom family member 3)
- TNIP1 (TNFAIP3 interacting protein 1)
- RPP38 (ribonuclease P/MRP subunit p38)
- ISG20 (interferon stimulated exonuclease gene 20)
- CSK (C-terminal Src kinase)
- VPS33B (VPS33B late endosome and lysosome associated)
- BCL10 (BCL10 immune signaling adaptor)
- RPF2 (ribosome production factor 2 homolog)
- PTPRF (protein tyrosine phosphatase receptor type F)
- TRIM21 (tripartite motif containing 21)
- ACTR2 (actin related protein 2)
- GLRX (glutaredoxin)
- SZRD1 (SUZ RNA binding domain containing 1)
- BAX (BCL2 associated X, apoptosis regulator)
- ECSIT (ECSIT signaling integrator)
- BRD3 (bromodomain containing 3)
- PLEKHO2 (pleckstrin homology domain containing O2)
- ZWINT (ZW10 interacting kinetochore protein)
- RNASET2 (ribonuclease T2)
- TCF12 (transcription factor 12)
- PIP4K2A (phosphatidylinositol-5-phosphate 4-kinase type 2 alpha)
- TGM3 (transglutaminase 3)
- PSMB9 (proteasome 20S subunit beta 9)
- ARPC2 (actin related protein 2/3 complex subunit 2)
- IGHA1 (immunoglobulin heavy constant alpha 1)
- TTC5 (tetratricopeptide repeat domain 5)
- RASAL3 (RAS protein activator like 3)
- DNM1P26 (dynamin 1 pseudogene 26)
- NMI (N-myc and STAT interactor)
- HSPG2 (heparan sulfate proteoglycan 2)
- PRKD2 (protein kinase D2)
- VASP (vasodilator stimulated phosphoprotein)
- PKN2 (protein kinase N2)
- DHX36 (DEAH-box helicase 36)
- ARHGAP17 (Rho GTPase activating protein 17)
- CHMP4A (charged multivesicular body protein 4A)
- ARPC4 (actin related protein 2/3 complex subunit 4)
- RAP1A (RAP1A, member of RAS oncogene family)
- CORO1A (coronin 1A)
- PLCH1 (phospholipase C eta 1)
- HLA-C (major histocompatibility complex, class I, C)
- MANF (mesencephalic astrocyte derived neurotrophic factor)
- LRRC8D (leucine rich repeat containing 8 VRAC subunit D)
- APOB (apolipoprotein B)
- GRHPR (glyoxylate and hydroxypyruvate reductase)
- MX1 (MX dynamin like GTPase 1)
- STAT1 (signal transducer and activator of transcription 1)
- PLS1 (plastin 1)
- ARPC5 (actin related protein 2/3 complex subunit 5)
- GEMIN4 (gem nuclear organelle associated protein 4)
- PTPN6 (protein tyrosine phosphatase non-receptor type 6)
- BLOC1S6 (biogenesis of lysosomal organelles complex 1 subunit 6)
- DBNL (drebrin like)
- TMSB4X (thymosin beta 4 X-linked)
- IFI35 (interferon induced protein 35)
- NAGK (N-acetylglucosamine kinase)
- SERPINB6 (serpin family B member 6)
- STK4 (serine/threonine kinase 4)
- AAK1 (AP2 associated kinase 1)
- PPM1D (protein phosphatase, Mg2+/Mn2+ dependent 1D)
- KIF1C (kinesin family member 1C)
- NCOA5 (nuclear receptor coactivator 5)
- FAS (Fas cell surface death receptor)
- EPS15 (epidermal growth factor receptor pathway substrate 15)
- NFKB1 (nuclear factor kappa B subunit 1)
- MOB3A (MOB kinase activator 3A)
- MAN2B1 (mannosidase alpha class 2B member 1)
- GPSM3 (G protein signaling modulator 3)
- FZD6 (frizzled class receptor 6)
- WASF2 (WASP family member 2)
- TAOK1 (TAO kinase 1)
- CCS (copper chaperone for superoxide dismutase)
- SERPINB9 (serpin family B member 9)
- ORC3 (origin recognition complex subunit 3)
- PSMB10 (proteasome 20S subunit beta 10)
- GPD1L (glycerol-3-phosphate dehydrogenase 1 like)
- GMPPB (GDP-mannose pyrophosphorylase B)
- PSME2 (proteasome activator subunit 2)
- CYP24A1 (cytochrome P450 family 24 subfamily A member 1)
- CAPZB (capping actin protein of muscle Z-line subunit beta)
- IFIT3 (interferon induced protein with tetratricopeptide repeats 3)
- ARPC3 (actin related protein 2/3 complex subunit 3)
- HLA-B (major histocompatibility complex, class I, B)
- MZB1 (marginal zone B and B1 cell specific protein)
- ISG15 (ISG15 ubiquitin like modifier)
- SRA1 (steroid receptor RNA activator 1)
- HLA-E (major histocompatibility complex, class I, E)
- SDF2L1 (stromal cell derived factor 2 like 1)
- RBBP5 (RB binding protein 5, histone lysine methyltransferase complex subunit)
- PSME1 (proteasome activator subunit 1)
- FNBP1 (formin binding protein 1)
- PITPNM1 (phosphatidylinositol transfer protein membrane associated 1)
- LAP3 (leucine aminopeptidase 3)
- STK10 (serine/threonine kinase 10)
- AVEN (apoptosis and caspase activation inhibitor)
- MALT1 (MALT1 paracaspase)
- RABEP2 (rabaptin, RAB GTPase binding effector protein 2)
- ACTR3 (actin related protein 3)
- UBE2L6 (ubiquitin conjugating enzyme E2 L6)

Lower abundance (99):
- MRPS25 (mitochondrial ribosomal protein S25)
- HAUS5 (HAUS augmin like complex subunit 5)
- MKKS (MKKS centrosomal shuttling protein)
- NDUFB6 (NADH:ubiquinone oxidoreductase subunit B6)
- CEBPZ (CCAAT enhancer binding protein zeta)
- DRC11 (dynein regulatory complex subunit 11)
- ARID2 (AT-rich interaction domain 2)
- TIMM50 (translocase of inner mitochondrial membrane 50)
- COLGALT1 (collagen beta(1-O)galactosyltransferase 1)
- UQCR10 (ubiquinol-cytochrome c reductase, complex III subunit X)
- DPM1 (dolichyl-phosphate mannosyltransferase subunit 1, catalytic)
- PTPN13 (protein tyrosine phosphatase non-receptor type 13)
- BROX (BRO1 domain and CAAX motif containing)
- DBN1 (drebrin 1)
- PROM2 (prominin 2)
- BCS1L (BCS1 ubiquinol-cytochrome c reductase complex chaperone)
- RBPMS2 (RNA binding protein, mRNA processing factor 2)
- TEX11 (testis expressed 11)
- CDH3 (cadherin 3)
- CS (citrate synthase)
- CTNNB1 (catenin beta 1)
- NPC1 (NPC intracellular cholesterol transporter 1)
- IFT74 (intraflagellar transport 74)
- PTPN12 (protein tyrosine phosphatase non-receptor type 12)
- PC (pyruvate carboxylase)
- CORO1B (coronin 1B)
- ACP6 (acid phosphatase 6, lysophosphatidic)
- FLNB (filamin B)
- RMND1 (required for meiotic nuclear division 1 homolog)
- REXO2 (RNA exonuclease 2)
- ACP2 (acid phosphatase 2, lysosomal)
- LGALS3BP (galectin 3 binding protein)
- BET1L (Bet1 golgi vesicular membrane trafficking protein like)
- SELENOS (selenoprotein S)
- LVRN (laeverin)
- IGF2BP2 (insulin like growth factor 2 mRNA binding protein 2)
- MSK32
- ZNF280C (zinc finger protein 280C)
- DAG1 (dystroglycan 1)
- ILF2 (interleukin enhancer binding factor 2)
- ERLIN1 (ER lipid raft associated 1)
- IGF1R (insulin like growth factor 1 receptor)
- MESTP1 (mesoderm specific transcript pseudogene 1)
- LOC100131795
- GUF1 (GTP binding elongation factor GUF1)
- CERS2 (ceramide synthase 2)
- TYK2 (tyrosine kinase 2)
- STAG2 (STAG2 cohesin complex component)
- OR4K3 (olfactory receptor family 4 subfamily K member 3 (gene/pseudogene))
- TIMM21 (translocase of inner mitochondrial membrane 21)
- DHX30 (DExH-box helicase 30)
- CBLL1 (Cbl proto-oncogene like 1)
- PTRH2 (peptidyl-tRNA hydrolase 2)
- SLC35F6 (solute carrier family 35 member F6)
- AIDA (axin interactor, dorsalization associated)
- PUM3 (pumilio RNA binding family member 3)
- MTMR11 (myotubularin related protein 11)
- RHOT1 (ras homolog family member T1)
- ITGB1 (integrin subunit beta 1)
- TCF20 (transcription factor 20)
- PON2 (paraoxonase 2)
- DAGLB (diacylglycerol lipase beta)
- PHF14 (PHD finger protein 14)
- PHF3 (PHD finger protein 3)
- CEP350 (centrosomal protein 350)
- JADE2 (jade family PHD finger 2)
- BAIAP2 (BAR/IMD domain containing adaptor protein 2)
- RBM45 (RNA binding motif protein 45)
- ABHD16A (abhydrolase domain containing 16A, phospholipase)
- PIK3C3 (phosphatidylinositol 3-kinase catalytic subunit type 3)
- C15orf40 (chromosome 15 open reading frame 40)
- ACAD10 (acyl-CoA dehydrogenase family member 10)
- HSDL1 (hydroxysteroid dehydrogenase like 1)
- DNAJC19 (DnaJ heat shock protein family (Hsp40) member C19)
- GTF3C5 (general transcription factor IIIC subunit 5)
- DAP3 (death associated protein 3)
- TP53 (tumor protein p53)
- ACOX3 (acyl-CoA oxidase 3, pristanoyl)
- RCN2 (reticulocalbin 2)
- MED1 (mediator complex subunit 1)
- PIGS (phosphatidylinositol glycan anchor biosynthesis class S)
- ENDOG (endonuclease G)
- MUC5B (mucin 5B, oligomeric mucus/gel-forming)
- RBM12B (RNA binding motif protein 12B)
- CACNA1B (calcium voltage-gated channel subunit alpha1 B)
- MBTD1 (mbt domain containing 1)
- BCAS1 (brain enriched myelin associated protein 1)
- LMCD1 (LIM and cysteine rich domains 1)
- NMNAT1 (nicotinamide nucleotide adenylyltransferase 1)
- MFN2 (mitofusin 2)
- MTPAP (mitochondrial poly(A) polymerase)
- TOMM5 (translocase of outer mitochondrial membrane 5)
- RPL7L1 (ribosomal protein L7 like 1)
- MAPK15 (mitogen-activated protein kinase 15)
- NDUFB5 (NADH:ubiquinone oxidoreductase subunit B5)
- SAP30 (Sin3A associated protein 30)
- SAR1B (secretion associated Ras related GTPase 1B)
- UQCC1 (ubiquinol-cytochrome c reductase complex assembly factor 1)
- PAM16 (presequence translocase associated motor 16)

Link: https://cellmodelpassports.sanger.ac.uk/passports/SIDM00813
